# creatine-phosphate energy transfer

Organism: Mus musculus
Source: MouseCyc, ConsensusPathDB

Genes (8):
Ckb, Ckm, Ckmt1, Ckmt2, Slc25a4, Vdac1, Vdac2, Vdac3
